multiple epiphyseal dysplasia 2
Mus musculus, Alliance of Genome Resources disease annotations

A multiple epiphyseal dysplasia due to collagen 9 anomaly that has material basis in heterozygous mutation in the COL9A2 gene on chromosome 1p34.

Identifier: DOID:0070298
Synonyms: EDM2
Parent terms: is a autosomal dominant disease; is a multiple epiphyseal dysplasia due to collagen 9 anomaly
Evidence codes: IEA electronic annotation

Associated genes (1):
- Col9a2 (collagen, type IX, alpha 2): implicated via orthology, IEA based on COL9A2 (Hsa)
